Organism: Sus scrofa
Source: Gene Ontology annotations
Aspect: molecular function
Evidence codes: IDA direct assay; IEA electronic annotation

Genes annotated directly (1):
- DHDH (dihydrodiol dehydrogenase): enables, IDA PMID:11306093; IEA

GO term: ribose 1-dehydrogenase (NADP+) activity
Catalysis of the reaction: H2O + NADP+ + ribofuranose = D-ribonate + 2 H+ + NADPH.
Identifier: GO:0050259
Parent terms: is a oxidoreductase activity, acting on the CH-OH group of donors, NAD or NADP as acceptor
